Gene set: PMC6861289-41598 2019 53490 MOESM11 ESM.xlsx-Up90 Vs6H Ins AND DOWN-Down C Vs Ins 90Min 167
Species: Homo sapiens
Database: Enrichr library Rummagene signatures
Study: PMC6861289
Set type: gene sets mined from supplementary tables of open-access papers
Resource: https://rummagene.com/

Labelled down (150):
- MALL (mal, T cell differentiation protein like)
- HTR1B (5-hydroxytryptamine receptor 1B)
- SYNPO2 (synaptopodin 2)
- GIMAP4 (GTPase, IMAP family member 4)
- ZNF367 (zinc finger protein 367)
- NXN (nucleoredoxin)
- BST2 (bone marrow stromal cell antigen 2)
- GABBR2 (gamma-aminobutyric acid type B receptor subunit 2)
- H2AC8 (H2A clustered histone 8)
- CLDN5 (claudin 5)
- TMEM37 (transmembrane protein 37)
- NR5A2 (nuclear receptor subfamily 5 group A member 2)
- NPTX1 (neuronal pentraxin 1)
- FBXO32 (F-box protein 32)
- SPAG5 (sperm associated antigen 5)
- MYBL2 (MYB proto-oncogene like 2)
- NEFH (neurofilament heavy chain)
- PREX2 (phosphatidylinositol-3,4,5-trisphosphate dependent Rac exchange factor 2)
- ITGB1BP1 (integrin subunit beta 1 binding protein 1)
- ERRFI1 (ERBB receptor feedback inhibitor 1)
- PIEZO2 (piezo type mechanosensitive ion channel component 2)
- SLC40A1 (solute carrier family 40 member 1)
- VWA1 (von Willebrand factor A domain containing 1)
- YPEL2 (yippee like 2)
- SAMSN1 (SAM domain, SH3 domain and nuclear localization signals 1)
- AURKA (aurora kinase A)
- SPOCK1 (SPARC (osteonectin), cwcv and kazal like domains proteoglycan 1)
- MYLK4 (myosin light chain kinase family member 4)
- ART4 (ADP-ribosyltransferase 4 (inactive) (Dombrock blood group))
- H2AC4 (H2A clustered histone 4)
- CCDC71L (coiled-coil domain containing 71 like)
- IER3 (immediate early response 3)
- SMIM10L1 (small integral membrane protein 10 like 1)
- GBP1 (guanylate binding protein 1)
- ELP5 (elongator acetyltransferase complex subunit 5)
- SLC16A7 (solute carrier family 16 member 7)
- CDCA2 (cell division cycle associated 2)
- PTER (phosphotriesterase related)
- MOCOS (molybdenum cofactor sulfurase)
- MKI67 (marker of proliferation Ki-67)
- CTSC (cathepsin C)
- CEP85 (centrosomal protein 85)
- H1-1 (H1.1 linker histone, cluster member)
- HTRA3 (HtrA serine peptidase 3)
- ATAD2 (ATPase family AAA domain containing 2)
- HMMR (hyaluronan mediated motility receptor)
- TSHZ3 (teashirt zinc finger homeobox 3)
- CENPU (centromere protein U)
- H2BC18 (H2B clustered histone 18)
- GBP2 (guanylate binding protein 2)
- SLC27A3 (solute carrier family 27 member 3)
- HSPA2 (heat shock protein family A (Hsp70) member 2)
- H1-3 (H1.3 linker histone, cluster member)
- GSTM4 (glutathione S-transferase mu 4)
- CAVIN2 (caveolae associated protein 2)
- ALDH1A1 (aldehyde dehydrogenase 1 family member A1)
- CXCL2 (C-X-C motif chemokine ligand 2)
- AMPH (amphiphysin)
- SHISA9 (shisa family member 9)
- MAOA (monoamine oxidase A)
- MED8 (mediator complex subunit 8)
- ARMCX2 (armadillo repeat containing X-linked 2)
- ZKSCAN5 (zinc finger with KRAB and SCAN domains 5)
- MCM2 (minichromosome maintenance complex component 2)
- TCAF2 (TRPM8 channel associated factor 2)
- SLC10A7 (solute carrier family 10 member 7)
- H1-5 (H1.5 linker histone, cluster member)
- PRDM11 (PR/SET domain 11)
- MGARP (mitochondria localized glutamic acid rich protein)
- LRRC32 (leucine rich repeat containing 32)
- HELB (DNA helicase B)
- GLCE (glucuronic acid epimerase)
- DTYMK (deoxythymidylate kinase)
- GOT1 (glutamic-oxaloacetic transaminase 1)
- DLGAP5 (DLG associated protein 5)
- IL33R (interleukin 33 receptor)
- RPS6KA5 (ribosomal protein S6 kinase A5)
- CPS1 (carbamoyl-phosphate synthase 1)
- CXCL3 (C-X-C motif chemokine ligand 3)
- CACNG7 (calcium voltage-gated channel auxiliary subunit gamma 7)
- MT2A (metallothionein 2A)
- PSRC1 (proline and serine rich coiled-coil 1)
- H3C2 (H3 clustered histone 2)
- NUDCD2 (NudC domain containing 2)
- H3C15 (H3 clustered histone 15)
- PAK1 (p21 (RAC1) activated kinase 1)
- CLSTN3 (calsyntenin 3)
- H2BC5 (H2B clustered histone 5)
- TICRR (TOPBP1 interacting checkpoint and replication regulator)
- ADGRG6 (adhesion G protein-coupled receptor G6)
- GIMAP7 (GTPase, IMAP family member 7)
- GDPD3 (glycerophosphodiester phosphodiesterase domain containing 3)
- SAPCD2 (suppressor APC domain containing 2)
- PIM1 (Pim-1 proto-oncogene, serine/threonine kinase)
- EGR1 (early growth response 1)
- FBLN5 (fibulin 5)
- NDC80 (NDC80 kinetochore complex component)
- TACC3 (transforming acidic coiled-coil containing protein 3)
- CDT1 (chromatin licensing and DNA replication factor 1)
- NUSAP1 (nucleolar and spindle associated protein 1)
- RPS17 (ribosomal protein S17)
- GBP3 (guanylate binding protein 3)
- RNF144A (ring finger protein 144A)
- TNIK (TRAF2 and NCK interacting kinase)
- GINS2 (GINS complex subunit 2)
- H2AC7 (H2A clustered histone 7)
- GIMAP8 (GTPase, IMAP family member 8)
- STXBP2 (syntaxin binding protein 2)
- RAD51AP1 (RAD51 associated protein 1)
- ABCC9 (ATP binding cassette subfamily C member 9)
- PTGER4 (prostaglandin E receptor 4)
- LY6K (lymphocyte antigen 6 family member K)
- GTSE1 (G2 and S-phase expressed 1)
- CEP55 (centrosomal protein 55)
- PRKAR2A (protein kinase cAMP-dependent type II regulatory subunit alpha)
- UHRF1 (ubiquitin like with PHD and ring finger domains 1)
- MGP (matrix Gla protein)
- TSPAN12 (tetraspanin 12)
- LYPD1 (LY6/PLAUR domain containing 1)
- GAREM2 (GRB2 associated regulator of MAPK1 subtype 2)
- NRCAM (neuronal cell adhesion molecule)
- TNFSF18 (TNF superfamily member 18)
- MAP2 (microtubule associated protein 2)
- PTK7 (protein tyrosine kinase 7 (inactive))
- PDE7B (phosphodiesterase 7B)
- CDKN2A (cyclin dependent kinase inhibitor 2A)
- MT1X (metallothionein 1X)
- PPT1 (palmitoyl-protein thioesterase 1)
- ASRGL1 (asparaginase and isoaspartyl peptidase 1)
- PGM1 (phosphoglucomutase 1)
- SPOCD1 (SPOC domain containing 1)
- SHCBP1 (SHC binding and spindle associated 1)
- FKBP11 (FKBP prolyl isomerase 11)
- NACAD (NAC alpha domain containing)
- TUSC1 (tumor suppressor candidate 1)
- PYGL (glycogen phosphorylase L)
- H3C14 (H3 clustered histone 14)
- H3C13 (H3 clustered histone 13)
- PLK1 (polo like kinase 1)
- PLXNA4 (plexin A4)
- ASIC1 (acid sensing ion channel subunit 1)
- CXCL1 (C-X-C motif chemokine ligand 1)
- H1-2 (H1.2 linker histone, cluster member)
- UBE2S (ubiquitin conjugating enzyme E2 S)
- PTGS1 (prostaglandin-endoperoxide synthase 1)
- RCC1 (regulator of chromosome condensation 1)
- TNFSF15 (TNF superfamily member 15)
- ARHGAP24 (Rho GTPase activating protein 24)
- H2BC13 (H2B clustered histone 13)
- TCAF2C (TRPM8 channel associated factor 2C)
